DIXDC1
Homo sapiens, miEAA, NPInter mature

microRNAs (49):
- hsa-miR-100-3p
- hsa-miR-1224-3p
- hsa-miR-1226-3p
- hsa-miR-1257
- hsa-miR-1271-3p
- hsa-miR-1272
- hsa-miR-1283
- hsa-miR-1293
- hsa-miR-1323
- hsa-miR-138-1-3p
- hsa-miR-154-3p
- hsa-miR-155-3p
- hsa-miR-15b-5p
- hsa-miR-16-1-3p
- hsa-miR-182-3p
- hsa-miR-188-3p
- hsa-miR-195-3p
- hsa-miR-196a-3p
- hsa-miR-204-3p
- hsa-miR-211-3p
- hsa-miR-2110
- hsa-miR-3122
- hsa-miR-3134
- hsa-miR-3140-3p
- hsa-miR-3163
- hsa-miR-377-3p
- hsa-miR-424-5p
- hsa-miR-4298
- hsa-miR-497-3p
- hsa-miR-503-3p
- hsa-miR-518a-3p
- hsa-miR-527
- hsa-miR-539-5p
- hsa-miR-548a-3p
- hsa-miR-548e-3p
- hsa-miR-548f-3p
- hsa-miR-548g-3p
- hsa-miR-548o-3p
- hsa-miR-548p
- hsa-miR-580-3p
- hsa-miR-608
- hsa-miR-617
- hsa-miR-626
- hsa-miR-636
- hsa-miR-655-3p
- hsa-miR-888-3p
- hsa-miR-9-3p
- hsa-miR-944
- hsa-miR-96-5p
